germinal center B cell differentiation
Mus musculus, Gene Ontology annotations

The process in which a B cell in the spleen acquires the specialized features of a germinal center B cell. Germinal center B cells are rapidly cycling B cells which have downregulated IgD expression and exhibit high levels of binding by peanut agglutinin (PNA).

Identifier: GO:0002314
Synonyms: germinal center B lymphocyte differentiation; germinal center B-cell differentiation; germinal center B-lymphocyte differentiation
Parent terms: is a mature B cell differentiation involved in immune response
Aspect: biological process
Evidence codes: IGI genetic interaction; IMP mutant phenotype

Genes annotated directly (9):
- Ada (adenosine deaminase): acts upstream of or within, IMP (occurs in spleen; results in acquisition of features of germinal center B cell) PMID:14607964
- Cdh17 (cadherin 17): involved in, IMP PMID:15688343
- Il21 (interleukin 21): involved in, IMP PMID:23045607
- Il6 (interleukin 6): involved in, IMP PMID:23045607
- Irf8 (interferon regulatory factor 8): involved in, IGI with Spi1 PMID:31000603
- Itfg2 (integrin alpha FG-GAP repeat containing 2): acts upstream of or within, IMP PMID:23997217
- Phf14 (PHD finger protein 14): involved in, IMP PMID:33035772
- Pou2af1 (POU domain, class 2, associating factor 1): involved in, IMP PMID:23045607
- Spi1 (Spi-1 proto-oncogene): involved in, IGI with Irf8 PMID:31000603
